GO term: synaptic vesicle fusion to presynaptic active zone membrane
Species: Homo sapiens
Database: Gene Ontology annotations
Description: Fusion of the membrane of a synaptic vesicle with the presynaptic active zone membrane, thereby releasing its cargo neurotransmitters into the synaptic cleft.
Identifier: GO:0031629
Synonyms: synaptic vesicle fusion to pre-synaptic membrane; synaptic vesicle fusion to presynaptic membrane
Parent terms: is a synaptic vesicle membrane organization; is a vesicle fusion to plasma membrane; part of synaptic vesicle exocytosis
Aspect: biological process
Evidence codes: IBA biological aspect of ancestor; IEA electronic annotation; ISS sequence or structural similarity

Genes annotated directly (4):
- PRRT2 (proline rich transmembrane protein 2): involved in, ISS; IBA; IEA
- STX1B (syntaxin 1B): involved in, IBA; IEA
- STXBP1 (syntaxin binding protein 1): involved in, IEA
- SYT1 (synaptotagmin 1): involved in, IEA

Genes annotated directly: involved in, IBA (7):
- SNAP23 (synaptosome associated protein 23)
- STX19 (syntaxin 19)
- STX11 (syntaxin 11)
- SNAP29 (synaptosome associated protein 29)
- SNAP25 (synaptosome associated protein 25)
- STX2 (syntaxin 2)
- SNAP47 (synaptosome associated protein 47)
